# processivity

Organism: Homo sapiens
Source: Harmonizome dataset GeneRIF Biological Term Annotations
Set type: biological term
Association: gene-biological term associations from literature-supported statements describing functions of genes
Measurement: association by literature curation

Genes (46):
- ACD (ACD shelterin complex subunit and telomerase recruitment factor)
- AMFR (autocrine motility factor receptor)
- ATM (ATM serine/threonine kinase)
- BCL6 (BCL6 transcription repressor)
- BLM (BLM RecQ like helicase)
- CD40 (CD40 molecule)
- CTC1 (CST telomere replication complex component 1)
- DYNC1I1 (dynein cytoplasmic 1 intermediate chain 1)
- EXO1 (exonuclease 1)
- HSP90AA1 (heat shock protein 90 alpha family class A member 1)
- KIF11 (kinesin family member 11)
- KIF18A (kinesin family member 18A)
- KIF1A (kinesin family member 1A)
- MAP2K6 (mitogen-activated protein kinase kinase 6)
- MAP3K5 (mitogen-activated protein kinase kinase kinase 5)
- MAPK1 (mitogen-activated protein kinase 1)
- MDM2 (MDM2 proto-oncogene)
- MPG (N-methylpurine DNA glycosylase)
- MRE11 (MRE11 double strand break repair nuclease)
- NBN (nibrin)
- NCOR2 (nuclear receptor corepressor 2)
- PARN (poly(A)-specific ribonuclease)
- PCNA (proliferating cell nuclear antigen)
- PIF1 (PIF1 5'-to-3' DNA helicase)
- POLD3 (DNA polymerase delta 3, accessory subunit)
- POLDIP2 (DNA polymerase delta interacting protein 2)
- POLE (DNA polymerase epsilon, catalytic subunit)
- POLG (DNA polymerase gamma, catalytic subunit)
- POLI (DNA polymerase iota)
- POT1 (protection of telomeres 1)
- RAD50 (RAD50 double strand break repair protein)
- RMI1 (RecQ mediated genome instability 1)
- RMI2 (RecQ mediated genome instability 2)
- RNASEH1 (ribonuclease H1)
- STN1 (STN1 subunit of CST complex)
- TEFM (transcription elongation factor, mitochondrial)
- TEN1 (TEN1 subunit of CST complex)
- TERC (telomerase RNA component)
- TERT (telomerase reverse transcriptase)
- TOP3A (DNA topoisomerase III alpha)
- TP53 (tumor protein p53)
- TPP1 (tripeptidyl peptidase 1)
- UBC (ubiquitin C)
- UBE2K (ubiquitin conjugating enzyme E2 K)
- XRCC5 (X-ray repair cross complementing 5)
- XRCC6 (X-ray repair cross complementing 6)
